Structure: ALNL
Species: Caenorhabditis elegans
Database: Alliance of Genome Resources curated wild-type expression
Description: Neuron associated with ALM
Identifier: WBbt:0003939
Parent terms: is a lumbar left ganglion neuron; is a ALN

Genes expressed here (56):
- ser-2 (G-protein coupled receptors family 1 profile domain-containing protein;Tyramine receptor Ser-2): (Nematoda Life Stage, in situ reporter) PMID:19477154; (Nematoda Life Stage, in situ reporter) PMID:15569254; 2 more
- C15C8.4 (Alpha-2-macroglobulin RAP C-terminal domain-containing protein): (Nematoda Life Stage, in situ reporter) PMID:33378642; (Nematoda Life Stage, in situ reporter) PMID:24098140
- unc-86 (Transcription factor unc-86): (L4 larva Ce, expression assay) PMID:32814896; (Nematoda Life Stage, in situ reporter) PMID:33378642; 1 more
- unc-53 (Adapter protein unc-53;Calponin-homology (CH) domain-containing protein): (Nematoda Life Stage, in situ reporter) PMID:12091307
- pxf-1 (Rap guanine nucleotide exchange factor;Rap guanine nucleotide exchange factor 2): (Nematoda Life Stage, in situ reporter) PMID:15525675
- mec-1 (BPTI/Kunitz inhibitor domain-containing protein;CRE-MEC-1 protein;Papilin): (Nematoda Life Stage, in situ reporter) PMID:15572111
- ahr-1 (Aryl hydrocarbon receptor protein 1): (Nematoda Life Stage, in situ reporter) PMID:15136141
- unc-36 (Voltage-dependent calcium channel unc-36): (Nematoda Life Stage, in situ reporter) PMID:16838374
- ceh-48 (One cut domain family member): (L4 larva Ce, in situ reporter) PMID:32814896
- inx-3 (Innexin-3): (Nematoda Life Stage, in situ reporter) PMID:19621339
- tol-1 (TIR domain-containing protein): (Nematoda Life Stage, in situ reporter) PMID:11516642
- cam-1 (Tyrosine-protein kinase receptor cam-1): (Nematoda Life Stage, in situ reporter) PMID:10556063
- egl-2 (Potassium voltage-gated channel protein eag): (Nematoda Life Stage, in situ reporter) PMID:10559392
- poml-1 (PON (paraoxonase) and MEC-6 Like): (Nematoda Life Stage, in situ reporter) PMID:26941331
- lin-41 (Protein lin-41): (Nematoda Life Stage, expression assay) PMID:35622497
- acr-5 (Acetylcholine receptor subunit alpha-type acr-5): (Nematoda Life Stage, in situ reporter) PMID:33378642
- dgn-1 (Dystroglycan 1): (Nematoda Life Stage, in situ reporter) PMID:22275151
- sng-1 (Synaptogyrin homolog 1): (Nematoda Life Stage, in situ reporter) PMID:21689733
- mpz-1 (PDZ domain-containing protein): (Nematoda Life Stage, in situ reporter) PMID:16890216
- unc-47 (Vesicular GABA transporter): (Nematoda Life Stage, in situ reporter) PMID:27740909
- ceh-18 (Homeobox protein ceh-18;POU domain protein): (L4 larva Ce, in situ reporter) PMID:32814896
- exc-7 (RRM domain-containing protein): (newly molted young adult hermaphrodite Ce, expression assay) PMID:32550450
- srm-1 (Serpentine Receptor, class M): (Nematoda Life Stage, in situ reporter) PMID:29293491
- ceh-74 (Homeobox domain-containing protein): (L4 larva Ce, in situ reporter) PMID:32814896
- egl-36 (Potassium voltage-gated channel protein egl-36): (Nematoda Life Stage, in situ reporter) PMID:9247271
- ceh-100 (Homeobox domain-containing protein): (L4 larva Ce, expression assay) PMID:32814896
- che-7 (Innexin): (Nematoda Life Stage, in situ reporter) PMID:19621339
- srg-31 (Serpentine receptor class gamma-31): (Nematoda Life Stage, in situ reporter) PMID:29293491
- ceh-58 (Homeobox domain-containing protein): (L4 larva Ce, expression assay) PMID:32814896
- odr-2 (Homolog of Odr-2 (Two);Protein quiver;Protein sleepless): (Nematoda Life Stage, in situ reporter) PMID:11139503
- ceh-88 (Homeobox domain-containing protein): (L4 larva Ce, in situ reporter) PMID:32814896
- ceh-38 (Homeobox protein ceh-38;One cut domain family member): (L4 larva Ce, in situ reporter) PMID:32814896
- gpa-10 (Guanine nucleotide-binding protein alpha-10 subunit): (Nematoda Life Stage, in situ reporter) PMID:10192394
- unc-32 (V-type proton ATPase 116 kDa subunit a 1): (Nematoda Life Stage, in situ reporter) PMID:11110798
- ceh-82 (Homeobox domain-containing protein): (L4 larva Ce, in situ reporter) PMID:32814896
- flp-34 (FMRF-Like Peptide): (Nematoda Life Stage, in situ reporter) PMID:32576621
- ast-1 (Transcription factor ast-1): (Nematoda Life Stage, in situ reporter) PMID:16584723
- lad-2 (Ig-like domain-containing protein;Neuroglian): (Nematoda Life Stage, in situ reporter) PMID:33378642; (Nematoda Life Stage, in situ reporter) PMID:18195110; 1 more
- unc-17 (Vesicular acetylcholine transporter unc-17): (Nematoda Life Stage, in situ reporter) PMID:26705699
- ceh-39 (Homeobox protein ceh-39): (L4 larva Ce, in situ reporter) PMID:32814896
- ceh-41 (Homeobox domain-containing protein): (L4 larva Ce, in situ reporter) PMID:32814896
- lim-4 (LIM/homeobox protein lim-4): (Nematoda Life Stage, in situ reporter) PMID:33378642
- gcy-35 (Guanylate cyclase domain-containing protein;Soluble guanylate cyclase gcy-35): (Nematoda Life Stage, in situ reporter) PMID:15203005; (Nematoda Life Stage, in situ reporter) PMID:33378642; 1 more
- unc-103 (Cyclic nucleotide-binding domain-containing protein;Potassium voltage-gated channel unc-103): (Nematoda Life Stage, in situ reporter) PMID:12684455
- inx-7 (Innexin;Innexin-7): (Nematoda Life Stage, in situ reporter) PMID:19621339
- unc-73 (CRAL-TRIO domain-containing protein;DH domain-containing protein;Rho guanine nucleotide exchange factor 26;Triple functional domain protein): (Nematoda Life Stage, in situ reporter) PMID:16140983
- ceh-89 (Homeodomain-only protein): (L4 larva Ce, expression assay) PMID:32814896
- ceh-21 (Homeobox protein ceh-21): (L4 larva Ce, in situ reporter) PMID:32814896
- cho-1 (High-affinity choline transporter 1): (Nematoda Life Stage, in situ reporter) PMID:26705699; (Nematoda Life Stage, in situ reporter) PMID:33378642
- lgc-55 (Ligand-Gated ion Channel): (Nematoda Life Stage, in situ reporter) PMID:19477154
- syg-2 (Nephrin;Synaptogenesis protein syg-2): (Nematoda Life Stage, in situ reporter) PMID:19341471
- dop-1 (Dopamine receptor 1): (Nematoda Life Stage, in situ reporter) PMID:14568548
- ceh-30 (Homeobox protein ceh-30): (L4 larva Ce, in situ reporter) PMID:32814896
- ceh-44 (Homeobox protein cut-like ceh-44): (L4 larva Ce, expression assay) PMID:32814896
- eat-20 (Abnormal pharyngeal pumping eat-20): (Nematoda Life Stage, immunohistochemistry) PMID:10655217; (Nematoda Life Stage, in situ reporter) PMID:10655217
- npr-10 (G-protein coupled receptors family 1 profile domain-containing protein): (Nematoda Life Stage, in situ reporter) PMID:34465863
